Organism: Mus musculus
Source: MSigDB 2026.2.Mm, Mammalian Phenotype Ontology

Members (191):
1700067K01Rik, 4933434E20Rik, Abcg5, Acp2, Adamts3, Aff3, Agpat2, Amelx, Ap4e1, Apaf1, Apc, Arid5b, Arpc1b, B9d2, Bmi1, Bmp4, Bmp5, Bmper, Brat1, Brd2, Brinp3, Btbd3, C9orf72, Calb1, Capza2,
Cbx5, Cdx1, Cep57, Cer1, Cert1, Chrd, Chst11, Chtop, Cilk1, Cir1, Cluh, Cnot3, Coa6, Cog6, Col12a1, Col2a1, Col4a2, Crim1, Cul9, Dcaf15, Dcbld2, Dele1, Diaph1, Dll3, Dnai3,
Dnase1l2, Dnm3os, Duoxa2, Epc2, Epcip, Evc, Fancc, Fbn2, Fbxo25, Fgf20, Fgf9, Fkbp8, Fosl2, Foxc1, Foxc2, Fut8, Gal3st1, Gas2l2, Gldc, Glg1, Gli3, Gm5544, Grhl3, Gt(ROSA)26Sor, H13,
Hand2, Hcar1, Hes7, Hgs, Hoxb2, Hoxc13, Hoxd10, Itgb1bp1, Kat14, Kera, Kmt2a, Lasp1, Lig4, Lmx1a, Lrig1, Lrig3, Lrp6, Marveld3, Mdfi, Mecom, Mesp2, Mettl23, Mex3b, Mir129-2, Morc2a,
Mybphl, Myf5, Myo9a, Nfe2, Nkx3-2, Nog, Npat, Nsun2, Otud7b, Pals2, Pax1, Pdgfc, Pdzk1, Pip4k2b, Pitpna, Pkd1, Pofut1, Polb, Prrc2b, Prss48, Psen1, Psph, Rab23, Rai1, Rala,
Ralb, Rara, Rarb, Rarg, Rgs9, Ripply2, Rlim, Rpgrip1l, Rpl38, Rps7, Rundc1, Runx2, Scube3, Scyl1, Selenok, Setd5, Sgpl1, Sh2d5, Sh3pxd2a, Skida1, Slc20a2, Slc25a30, Slc25a4, Slc5a10, Spopl,
Spred1, Spry2, Ssr2, Stard5, Stk26, Suz12, T, Tacc3, Tbx1, Tbx15, Tbx18, Tbx6, Tcf7l2, Tent4a, Tent5c, Tgfb2, Trabd2b, Traf4, Tram2, Trim45, Trim9, Trpm6, Tshz1, Ttc5, Tulp3,
Twist1, Twsg1, Ube2g1, Uncx, Vangl2, Vps53, Wac, Wbp11, Wdr37, Wdtc1, Wnt3a, Xndc1, Xrcc5, Zfhx2, Zfp950, Zic2

Gene list: MP_ABNORMAL_VERTEBRAL_ARCH_MORPHOLOGY
any structural anomaly of the dorsal bony and/or cartilaginous part of a vertebra, consisting of a pair of pedicles, a pair of laminae, and seven processes (four articular processes, two transverse processes, and one spinous process)
Exact source: MP:0004599
